Organism: Homo sapiens
Source: GTRD 20.06 (part 1 of 3)
Method: at least one ChIP-seq meta-cluster of the factor in the promoter, -1000 to +100 bp from the transcription start site

Bound genes (7271):
AAAS, AAGAB, AANAT, AAR2, AARD, AARS1, AARS2, AATBC, AATF, ABCA15P, ABCA17P, ABCA3, ABCA7, ABCB10, ABCB8, ABCB9, ABCD3, ABCE1, ABCF1, ABCF3, ABHD10, ABHD11, ABHD14A, ABHD14A-ACY1, ABHD14B,
ABHD17A, ABHD17B, ABHD18, ABHD2, ABHD3, ABHD5, ABITRAM, ABLIM1, ABLIM2, ABRAXAS1, ABRAXAS2, ABT1, ABTB1, AC002310.2, AC002310.4, AC002470.1, AC003102.1, AC004156.1, AC004771.4, AC004825.2, AC004895.1, AC005229.4, AC005332.1, AC005332.4, AC005523.1,
AC005696.1, AC005759.1, AC005786.2, AC006299.1, AC006449.6, AC007029.1, AC007375.3, AC007563.2, AC007881.3, AC008060.2, AC008438.2, AC008763.1, AC008764.6, AC008897.2, AC009133.4, AC009720.1, AC009812.1, AC009961.1, AC010198.1, AC010205.1, AC010319.3, AC010327.5, AC010336.1, AC010654.1, AC010761.6,
AC010997.3, AC011445.2, AC011466.1, AC011468.5, AC012313.7, AC012358.3, AC012508.2, AC012615.1, AC013394.1, AC013565.3, AC015795.1, AC015802.4, AC015912.3, AC016027.1, AC016405.2, AC016738.1, AC016773.1, AC017083.1, AC017100.1, AC018558.2, AC018653.1, AC018730.1, AC019131.1, AC020910.5, AC020978.4,
AC022007.1, AC022098.2, AC022154.1, AC022364.1, AC022784.3, AC024575.1, AC025262.1, AC025287.2, AC026202.2, AC026691.1, AC027031.2, AC027307.1, AC027644.3, AC034102.3, AC053503.5, AC064801.1, AC064807.3, AC067750.1, AC067930.1, AC068580.1, AC068724.1, AC068831.6, AC069185.1, AC069213.1, AC073263.2,
AC073389.1, AC073896.4, AC074032.1, AC079305.1, AC079305.3, AC080013.5, AC083843.2, AC083880.1, AC084125.1, AC087239.1, AC087623.2, AC087752.3, AC090360.1, AC090607.5, AC090630.1, AC090826.2, AC090844.2, AC091133.3, AC091212.1, AC092117.1, AC092468.1, AC092634.4, AC092720.1, AC092944.1, AC093152.1,
AC093503.1, AC093512.1, AC093904.1, AC098850.2, AC098934.4, AC100778.3, AC100793.2, AC103724.3, AC104187.1, AC110285.6, AC110769.2, AC112907.3, AC113398.2, AC114956.1, AC115618.1, AC116036.2, AC116351.2, AC117394.2, AC120024.1, AC121761.2, AC124067.1, AC125494.1, AC126763.1, AC127002.2, AC130343.2,
AC131235.3, AC133550.3, AC134349.1, AC134772.1, AC135048.3, AC135050.5, AC137630.3, AC138466.1, AC139530.1, AC142472.1, AC145285.3, AC145285.6, AC211476.2, AC233992.3, AC239800.2, AC242426.2, AC242426.3, AC243571.2, AC243585.2, AC245014.1, AC245014.3, AC245140.2, AC246785.3, AC254629.1, ACACA,
ACAD10, ACAD8, ACAD9, ACADM, ACADS, ACADSB, ACADVL, ACAP2, ACAT1, ACBD3, ACBD4, ACBD5, ACBD7, ACCS, ACD, ACKR2, ACLY, ACO1, ACO2, ACOT11, ACOT13, ACOT9, ACOX3, ACP1, ACP2,
ACSL3, ACSL4, ACTA2, ACTB, ACTG1, ACTL6A, ACTL6B, ACTMAP, ACTN1, ACTN1-DT, ACTN2, ACTN3, ACTR10, ACTR1A, ACTR1B, ACTR2, ACTR3, ACVR1B, ACYP1, ACYP2, AD000671.3, ADAM17, ADAM22, ADAM9, ADAMTS1,
ADAMTS17, ADAMTS19, ADAMTS3, ADAMTS6, ADAMTSL4, ADAMTSL5, ADAP2, ADAR, ADARB1, ADAT1, ADAT2, ADAT3, ADCK1, ADCK5, ADCY6, ADCY6-DT, ADD1, ADD3, ADD3-AS1, ADGB, ADGB-DT, ADGRB3, ADGRE3, ADGRF3, ADGRL1,
ADGRL1-AS1, ADGRL2, ADGRV1, ADH5, ADIPOR1, ADIPOR2, ADISSP, ADK, ADNP, ADORA2A, ADPGK, ADPRM, ADSL, AEBP2, AEN, AF111167.1, AF129075.2, AFF1, AFF4, AFF4-DT, AFG1L, AFG2A, AFMID, AFTPH, AGA,
AGAP1, AGFG1, AGFG2, AGGF1, AGL, AGO1, AGO3, AGPAT1, AGPS, AGPS-DT, AGTRAP, AHCYL1, AHCYL2, AHI1, AHI1-DT, AHSA1, AHSA2P, AIFM1, AIMP2, AIP, AIRIM, AJM1, AJUBA, AK2, AK3,
AK5, AK6, AK9, AKAP1, AKAP1-DT, AKAP11, AKAP17A, AKAP9, AKIP1, AKIRIN1, AKIRIN2, AKR1A1, AKR1B1, AKR7A2, AKT1S1, AKT2, AL020996.1, AL020997.2, AL022313.2, AL023803.3, AL031432.3, AL031665.2, AL033528.2, AL034428.1, AL034548.1,
AL035701.1, AL049597.2, AL049780.2, AL049796.1, AL118558.3, AL133551.1, AL135905.1, AL137009.1, AL137856.1, AL138762.1, AL138831.1, AL138831.2, AL138995.1, AL139035.1, AL139099.4, AL139286.2, AL139288.1, AL139384.2, AL139412.1, AL157400.5, AL157904.1, AL158152.2, AL160291.1, AL161756.1, AL161785.3,
AL161937.1, AL162171.1, AL162258.2, AL162311.3, AL162386.2, AL353708.1, AL353708.3, AL353771.1, AL355001.2, AL355490.2, AL356441.1, AL356488.2, AL357314.1, AL358472.4, AL358933.1, AL359182.1, AL359710.1, AL359711.2, AL359878.1, AL359915.1, AL360012.1, AL365295.1, AL365436.2, AL392046.1, AL392172.1,
AL513211.1, AL513314.1, AL513320.1, AL590714.1, AL590787.1, AL627171.1, AL645608.1, AL662844.4, AL731577.2, AL732314.6, ALAD, ALAS1, ALCAM, ALDH18A1, ALDH1A3, ALDH3A2, ALDH4A1, ALDOA, ALDOC, ALG1, ALG11, ALG12, ALG14, ALG2, ALG5,
ALG8, ALKBH1, ALKBH2, ALKBH3, ALKBH4, ALKBH6, ALKBH7, ALMS1, ALOXE3, ALX4, AMD1, AMDHD1, AMER1, AMN1, AMN1-AS1, AMOTL1, AMPD2, AMZ2, AMZ2P1, ANAPC10, ANAPC4, ANAPC5, ANGEL2, ANK3, ANKFY1,
ANKLE2, ANKMY2, ANKRA2, ANKRD11, ANKRD12, ANKRD17, ANKRD17-DT, ANKRD19P, ANKRD20A5P, ANKRD20A8P, ANKRD27, ANKRD31, ANKRD34A, ANKRD37, ANKRD49, ANKRD50, ANKRD53, ANKRD54, ANKRD9, ANKS3, ANKZF1, ANLN, ANO10, ANO3, ANO6,
ANO8, ANP32E, ANXA11, ANXA2R, AOPEP, AP000347.2, AP000350.5, AP000911.1, AP000936.1, AP001062.2, AP001107.3, AP001107.5, AP001178.1, AP001267.2, AP001412.1, AP001437.1, AP002433.1, AP003068.1, AP003119.3, AP003419.2, AP004609.3, AP1AR, AP1B1, AP1M1, AP1S1,
AP1S2, AP1S3, AP2A2, AP2M1, AP3B1, AP3D1, AP3M2, AP4M1, AP5M1, AP5Z1, APBA1, APBA3, APBB1, APBB2, APBB3, APC2, APEX2, APH1A, API5, APMAP, APOO, APP, APP-DT, APPBP2, APPL1,
APPL2, APTR, APTX, AQR, ARB2A, ARC, AREL1, ARF3, ARF6, ARFGAP1, ARFGAP2, ARFGAP3, ARFGEF2, ARFIP1, ARFIP2, ARG2, ARHGAP12, ARHGAP22, ARHGAP26, ARHGAP29, ARHGAP31-AS1, ARHGAP33, ARHGAP4, ARHGAP40, ARHGDIA,
ARHGEF1, ARHGEF10, ARHGEF11, ARHGEF25, ARHGEF26, ARHGEF26-AS1, ARHGEF3, ARHGEF37, ARHGEF39, ARHGEF9, ARID1A, ARID1B, ARID2, ARID5B, ARIH1, ARL1, ARL10, ARL13B, ARL17B, ARL2BP, ARL3, ARL4A, ARL4D, ARL5A, ARL5B,
ARL6IP1, ARL6IP5, ARL6IP6, ARL8B, ARMC5, ARMH1, ARMH3, ARNT, ARPC2, ARPC3, ARPIN, ARPIN-AP3S2, ARPP19, ARRDC2, ARRDC3, ARSA, ART5, ARV1, ARVCF, ASAH1, ASAH2B, ASAP2, ASCC2, ASCC3, ASF1B,
ASH1L, ASL, ASNSD1, ASPHD2, ASPM, ASPSCR1, ASTN2, ASXL1, ASXL2, ATAD2, ATAD3B, ATAD5, ATAT1, ATE1, ATF1, ATF6, ATF6-DT, ATF7IP, ATG10, ATG13, ATG16L1, ATG16L2, ATG2A, ATG3, ATG4A,
ATG4B, ATG5, ATG7, ATG9A, ATL3, ATN1, ATOH1, ATP13A1, ATP13A2, ATP13A3, ATP13A4, ATP1A1, ATP1B3, ATP2A2, ATP5F1B, ATP5F1D, ATP5F1E, ATP5IF1, ATP5MC1, ATP5MC2, ATP5MC3, ATP5ME, ATP5MF, ATP5MF-PTCD1, ATP5MJ,
ATP5MK, ATP5PF, ATP5PO, ATP6AP1, ATP6AP1-DT, ATP6V0A1, ATP6V0A2, ATP6V0B, ATP6V0D1, ATP6V0D1-DT, ATP6V0E1, ATP6V1A, ATP6V1B1-AS1, ATP6V1B2, ATP6V1C1, ATP6V1F, ATP6V1G1, ATP6V1G2, ATP6V1G2-DDX39B, ATP6V1H, ATP7B, ATP8B1-AS1, ATP9B, ATPAF1, ATPAF2,
ATR, ATRAID, ATRN, ATXN1, ATXN1L, ATXN2, ATXN2-AS, ATXN2L, ATXN3, ATXN7L1, ATXN7L3, ATXN7L3B, AUNIP, AUP1, AURKA, AURKAIP1, AURKB, AVEN, AVL9, AXIN2, AZI2, B2M, B3GALNT2, B3GALT4, B3GALT6,
B3GALT9, B3GAT3, B4GALNT1, B4GALT3, B4GALT4, B4GALT5, B4GALT6, B4GAT1, B4GAT1-DT, B9D1, B9D2, BABAM1, BABAM2, BACC1, BACH2, BAG6, BAHCC1, BAHD1, BAP1, BARD1, BARHL1, BARHL2, BATF3, BAX, BAZ1B,
BAZ2A, BBIP1, BBS12, BBS2, BBS4, BBS7, BBS7-DT, BBS9, BBX, BCAR1, BCAR3, BCAS2, BCAS3, BCAT2, BCKDHA, BCKDHB, BCKDK, BCL10, BCL2L1, BCL2L11, BCL2L12, BCL7C, BCR, BCRP2, BCRP8,
BCS1L, BDP1, BECN1, BEND3, BET1L, BEX3, BFSP1, BHLHE40, BICRA, BIRC2, BIRC5, BIRC6, BIVM, BKGD, BLM, BLOC1S2, BLOC1S3, BLOC1S4, BLOC1S5, BLOC1S5-TXNDC5, BLTP2, BLZF1, BMAL1, BMI1, BMP6,
BMP8A, BMPER, BMPR1A, BMS1, BMS1P4, BMS1P4-AGAP5, BNIP1, BNIP2, BNIP3L, BOD1, BOLA1, BOLA3, BOLA3-DT, BORCS5, BORCS7, BPGM, BPHL, BPTF, BRAP, BRCA1, BRCC3, BRD2, BRD8, BRD9, BRF2,
BRI3, BRIP1, BRIX1, BRK1, BRME1, BRMS1, BRMS1L, BRPF1, BRSK2, BRWD1, BSG, BSN, BSN-DT, BTAF1, BTBD1, BTBD10, BTBD3, BTBD7, BTBD9, BTF3L4, BTG1, BTK, BUB1, BUD23, BX323046.1,
BZW2, C10orf143, C10orf53, C10orf88, C10orf95-AS1, C11orf24, C11orf58, C11orf65, C11orf68, C11orf71, C11orf91, C11orf96, C11orf98, C12orf60, C12orf75, C12orf76, C14orf93, C15orf40, C16orf95, C16orf95-DT, C17orf75, C18orf32, C19orf25, C19orf38, C19orf44,
C19orf47, C19orf73, C1D, C1GALT1C1, C1orf52, C1orf74, C1QL1, C1QL4, C20orf96, C21orf58, C22orf23, C22orf39, C2orf42, C2orf68, C2orf69, C2orf76, C2orf92, C3orf18, C3orf38, C4orf33, C4orf36, C4orf46, C5orf15, C5orf24, C5orf34,
C5orf63, C6orf47, C6orf52, C6orf62, C6orf89, C7orf25, C8G, C8orf44, C8orf76, C8orf82, C9orf163, C9orf40, C9orf72, C9orf78, C9orf85, CA2, CAAP1, CAB39, CAB39L, CABCOCO1, CABIN1, CABLES1, CABLES2, CABP1, CABP1-DT,
CABYR, CACFD1, CACNA1A, CACNA1G, CACNA2D4, CACNG2, CACUL1, CAD, CALCOCO1, CALCOCO2, CALD1, CALM1, CALM2, CALM3, CALR3, CALU, CAMK4, CAMKK1, CAMLG, CAMSAP3, CAMTA1, CAND2, CANT1, CANX, CAP1P2,
CAPG, CAPN10, CAPN10-DT, CAPN12, CAPN15, CAPRIN1, CAPRIN2, CAPS2, CAPZA2, CARD19, CARD8, CARHSP1, CARHSP1-DT, CARM1, CARMIL1, CARNMT1, CARS1, CASC11, CASC3, CASKIN2, CASP9, CAST, CASTOR3P, CASZ1, CAT,
CATSPERD, CATSPERE, CATSPERG, CBFB, CBLL1, CBLN3, CBR1, CBR4, CBX1, CBX4, CBX6, CBX7, CBX8, CC2D1A, CCAR1, CCDC102A, CCDC102B, CCDC106, CCDC107, CCDC117, CCDC12, CCDC125, CCDC126, CCDC13, CCDC137,
CCDC138, CCDC146, CCDC15, CCDC159, CCDC163, CCDC171, CCDC174, CCDC18, CCDC181, CCDC184, CCDC194, CCDC25, CCDC3, CCDC30, CCDC34, CCDC38, CCDC40, CCDC43, CCDC47, CCDC51, CCDC57, CCDC66, CCDC7, CCDC71, CCDC74B,
CCDC77, CCDC8, CCDC86, CCDC88B, CCDC90B, CCDC91, CCDC92B, CCDC97, CCHCR1, CCM2, CCN1, CCNB1, CCNB2, CCNB3, CCNC, CCND1, CCND3, CCNDBP1, CCNE1, CCNE2, CCNG2, CCNH, CCNI, CCNJ, CCNK,
CCNL1, CCNL2, CCNO, CCNO-DT, CCNT1, CCNY, CCP110, CCPG1, CCT2, CCT3, CCT4, CCT6A, CCT6B, CCT6P1, CCT7, CCT8, CCZ1B, CD164, CD19, CD274, CD2BP2, CD46, CD63, CDADC1, CDC14B,
CDC16, CDC25B, CDC27, CDC37L1, CDC37L1-DT, CDC42, CDC42EP4, CDC42SE1, CDC42SE2, CDC45, CDC6, CDC7, CDCA3, CDCA4, CDCA5, CDCA7, CDCA7L, CDCA8, CDH13-AS2, CDHR2, CDIP1, CDIPT, CDIPTOSP, CDK10, CDK11A,
CDK12, CDK13, CDK17, CDK18, CDK20, CDK4, CDK5, CDK5R2, CDK5RAP1, CDK5RAP2, CDK5RAP3, CDK6, CDKAL1, CDKL3, CDKN1A, CDKN1B, CDKN1C, CDKN2C, CDKN2D, CDKN3, CDNF, CDPF1, CDR2, CDR2-DT, CDS1,
CDT1, CDYL, CDYL-AS1, CEBPB-AS1, CEBPZ, CECR2, CELF1, CELF6, CELSR1, CELSR2, CELSR3, CEMIP, CEMP1, CENATAC, CENPA, CENPB, CENPC, CENPE, CENPI, CENPL, CENPM, CENPP, CENPQ, CENPS, CENPS-CORT,
CENPT, CENPU, CENPW, CENPX, CEP112, CEP120, CEP131, CEP15, CEP152, CEP170, CEP192, CEP350, CEP43, CEP55, CEP68, CEP70, CEP76, CEP78, CEP85, CEP89, CEP95, CEPT1, CERS5, CERS6, CES2,
CETN2, CETN3, CETN3-AS1, CFAP184, CFAP20, CFAP20DC, CFAP263, CFAP36, CFAP410, CFAP43, CFAP52, CFAP54, CFAP57, CFAP58, CFAP58-DT, CFAP69, CFAP99, CFL1, CFLAR, CGN, CHAC1, CHAF1A, CHAF1B, CHAMP1, CHCHD1,
CHCHD6, CHCHD7, CHCT1, CHD2, CHD8, CHD9, CHDH, CHEK1, CHEK2, CHERP, CHFR, CHIC2, CHID1, CHKA, CHLSN, CHMP1B, CHMP2A, CHMP2B, CHMP4A, CHMP4B, CHN1, CHPF, CHPT1, CHRAC1, CHRNB1,
CHST11, CHST12, CHST13, CHSY1, CHTF8, CHTOP, CHUK, CHURC1, CHURC1-FNTB, CIAO1, CIAO2B, CIAO3, CIAPIN1, CIB1, CIB2, CIC, CIDECP1, CIMIP6, CIP2A, CIPC, CIRBP, CISD1, CISD2, CIT, CITED4,
CIZ1, CKAP2L, CKAP5, CKB, CKMT2-AS1, CKS1B, CLASP2, CLASRP, CLBA1, CLCN3, CLCN6, CLDN1, CLDN12, CLDN16, CLDND1, CLEC16A, CLIC1, CLIC4, CLINT1, CLIP4, CLK1, CLK2, CLK3, CLK4, CLN3,
CLN5, CLNS1A, CLP1, CLPB, CLPP, CLPTM1L, CLU, CLUH, CMBL, CMC1, CMTR1, CMTR2, CNBP, CNDP2, CNEP1R1, CNGA4, CNIH1, CNIH2, CNNM3, CNNM4, CNOT1, CNOT10, CNOT11, CNOT6, CNOT6L,
CNOT8, CNOT9, CNP, CNPPD1, CNPY2, CNTD1, CNTLN, CNTRL, CNTROB, COA3, COA4, COA5, COA6, COASY, COG2, COG3, COG7, COG8, COIL, COL15A1, COL23A1, COL25A1, COL25A1-DT, COLGALT1, COMMD1,
COMMD2, COMMD4, COMMD5, COMMD6, COMMD8, COMT, COMTD1, COP1, COPB1, COPG1, COPG2, COPS3, COPS5, COPS6, COPS7A, COPS7B, COPS9, COPZ1, COQ10B, COQ4, COQ5, COQ7, COQ7-DT, COQ8A, COQ9,
CORO1A, CORO1B, CORO2B, CORO7, CORO7-PAM16, COX10, COX10-DT, COX14, COX15, COX16, COX18, COX4I1, COX6B1, COX7A2, COX7C, COXFA4, CPAMD8, CPAP, CPB2-AS1, CPD, CPE, CPEB3, CPEB4, CPLANE1, CPLANE2,
CPM, CPNE1, CPNE8, CPOX, CPS1, CPSF1, CPSF3, CPSF4, CPSF7, CPT1C, CPT2, CRBN, CREBBP, CREBRF, CREBZF, CRELD2, CREM, CRHR1, CRIM1, CRIPT, CRKL, CRLF1, CRLF3, CRLS1, CROCCP2,
CROT, CRTAP, CRTC3, CRTC3-AS1, CRY1, CRY2, CRYBB2P1, CRYBG3, CRYM, CS, CSAD, CSDE1, CSE1L, CSE1L-DT, CSKMT, CSNK1A1, CSNK1D, CSNK1G1, CSNK1G2, CSNK1G3, CSNK2A1, CSPG4, CSPG5, CSPP1, CSRNP2,
CSTF1, CSTF2, CSTF3, CSTF3-DT, CSTPP1, CT62, CTH, CTNNB1, CTNNBIP1, CTNNBL1, CTNS, CTR9, CTSA, CTSC, CTSD, CTSF, CTSH, CTTN, CTTNBP2NL, CTU1, CTU2, CUL1, CUL2, CUL4A, CUL5,
CUL7, CUL9, CUTA, CUTC, CUX2, CWC15, CWC22, CWC27, CWF19L1, CXCR4, CXorf38, CXXC4, CXXC4-AS1, CYB561D2, CYB5A, CYB5B, CYB5D2, CYB5R4, CYB5R5, CYC1, CYCS, CYP26A1, CYP2E1, CYP2J2, CYP2R1,
CYP4V2, CYSTM1, CYTH2, CYTH3, DAAM2, DACH1, DACT3, DACT3-AS1, DAGLA, DAGLB, DANCR, DAP, DAPK1, DAPK3, DARS1, DARS1-AS1, DARS2, DAXX, DAZAP1, DBF4B, DBI, DBNL, DBP, DBR1, DCAF1,
DCAF11, DCAF13, DCAF15, DCAF16, DCAF5, DCAF7, DCAF8, DCAKD, DCBLD2, DCDC1, DCDC2, DCK, DCLRE1A, DCP1A, DCTN4, DCUN1D4, DCUN1D5, DCXR, DCXR-DT, DDHD2, DDIAS, DDIT4, DDOST, DDX10, DDX18,
DDX19A, DDX19A-DT, DDX19B, DDX24, DDX25, DDX27, DDX39A, DDX39B, DDX39B-AS1, DDX3X, DDX41, DDX42, DDX47, DDX5, DDX50, DDX51, DDX52, DDX55, DDX56, DDX59-AS1, DDX6, DEDD2, DEGS1, DELE1, DEMA1,
DENND2A, DENND2B, DENND3, DENND3-AS1, DENND4A, DENND5A, DENND5B-AS1, DENR, DEPDC1, DEPDC1B, DEPDC5, DERA, DERL2, DERL3, DESI2, DET1, DEXI, DFFA, DGAT2, DGAT2-DT, DGCR2, DGCR8, DGLUCY, DHCR24, DHDDS,
DHDH, DHFR2, DHODH, DHPS, DHRS13, DHRS3, DHRS7, DHRS7B, DHTKD1, DHX15, DHX30, DHX34, DHX35, DHX36, DHX40, DHX8, DIABLO, DIAPH1, DIAPH3, DICER1, DICER1-AS1, DIDO1, DIMT1, DIP2A, DIRAS2,
DIRC3, DIS3L2, DISC1, DIXDC1, DLC1, DLD, DLG2, DLG3, DLG4, DLL1, DLST, DLX2, DLX2-DT, DLX4, DLX6, DMAC2, DMAC2L, DMAP1, DMWD, DMXL2, DNA2, DNAAF1, DNAAF10, DNAAF3, DNAAF4,
DNAAF4-CCPG1, DNAAF5, DNAAF8, DNAH11, DNAH14, DNAH2, DNAH6, DNAH7, DNAI1, DNAI3, DNAI4, DNAI7, DNAJA1, DNAJA3, DNAJB1, DNAJB11, DNAJB2, DNAJB4, DNAJB5, DNAJB5-DT, DNAJB6, DNAJC1, DNAJC14, DNAJC16, DNAJC17,
DNAJC19, DNAJC2, DNAJC21, DNAJC22, DNAJC24, DNAJC27, DNAJC27-AS1, DNAJC28, DNAJC30, DNAJC5, DNAJC6, DNAJC8, DNAJC9-AS1, DNAL1, DNAL4, DNASE1, DNASE2, DNLZ, DNM1, DNMT1, DNPEP, DNPEP-AS1, DNTTIP1, DNTTIP2, DOC2A,
DOCK1, DOCK9, DOHH, DOLK, DOP1A, DOT1L, DPF1, DPF2, DPH1, DPH3, DPH5, DPH5-DT, DPM1, DPM3, DPP8, DPP9, DPY30, DPYSL2, DR1, DRAM1, DRAM2, DRAP1, DRC4, DRC5, DRC9,
DRG1, DRG2, DSCC1, DSE, DSEL, DST, DSTN, DTD1, DTD2, DTL, DTNA, DTNBP1, DTWD1, DTYMK, DUBR, DUS1L, DUS3L, DUSP11, DUSP18, DUSP28, DUSP5, DVL2, DXO, DYM, DYNC1H1,
DYNC1I1, DYNC1I2, DYNC1LI1, DYNC2H1, DYNC2I1, DYNC2I2, DYNC2LI1, DYNLL1, DYNLL2, DYNLL2-DT, DYNLT3, DYRK1A, DYRK1B, DYRK3, DYRK3-AS1, DYRK4, DZIP1, DZIP3, E2F1, E2F3, E2F4, E2F6, E2F7, E4F1, EAF2,
EAPP, EARS2, EBF1, EBF3, EBNA1BP2, ECD, ECH1, ECI1, ECI2, ECI2-DT, ECSIT, EDC3, EDEM1, EDEM2, EDF1, EDN1, EEA1, EEF1A1, EEF1A1P23, EEF1AKMT3, EEF1D, EEF2, EEIG2, EEPD1, EFCAB11,
EFCAB13, EFCAB14, EFCAB6, EFCAB6-DT, EFEMP2, EFHC1, EFHD1, EFL1, EFNA4, EFNA4-EFNA3, EGFL7, EGLN2, EHBP1, EHD2, EHD4, EHHADH, EI24, EID1, EID2, EIF1, EIF1AX, EIF1B, EIF2AK3, EIF2AK3-DT, EIF2B1,
EIF2B2, EIF2B3, EIF2B4, EIF2B5, EIF2D, EIF2S2, EIF3A, EIF3B, EIF3D, EIF3E, EIF3F, EIF3G, EIF3I, EIF3L, EIF3M, EIF4A1, EIF4A2, EIF4A3, EIF4B, EIF4E1B, EIF4E2, EIF4E3, EIF4ENIF1, EIF4G1, EIF4G3,
EIF4H, EIF5, EIF5B, EIF6, ELAPOR2, ELAVL2, ELF1, ELF2, ELK1, ELK3, ELK4, ELL2, ELMO2, ELOA, ELOB, ELOC, ELOVL1, ELOVL2, ELOVL2-AS1, ELOVL4, ELOVL7, ELP1, ELP2, ELP3, ELP4,
ELP6, EMC1-AS1, EMC10, EMC3, EMC7, EMC8, EME1, EMILIN3, EML2, EMX1, EMX2, EMX2OS, EN1, EN2, EN2-DT, ENC1, ENDOG, ENGASE, ENHO, ENKUR, ENO1, ENO2, ENOPH1, ENOX2, ENPP1,
ENPP3, ENPP4, ENSG00000105793, ENSG00000111671, ENSG00000112541, ENSG00000115239, ENSG00000119812, ENSG00000124593, ENSG00000130703, ENSG00000133961, ENSG00000140650, ENSG00000141979, ENSG00000144785, ENSG00000145979, ENSG00000151327, ENSG00000163156, ENSG00000164053, ENSG00000164616, ENSG00000167774, ENSG00000167807, ENSG00000168852, ENSG00000169093, ENSG00000171570, ENSG00000174840, ENSG00000175170,
ENSG00000176700, ENSG00000176933, ENSG00000178636, ENSG00000180385, ENSG00000181135, ENSG00000181222, ENSG00000186301, ENSG00000186448, ENSG00000188002, ENSG00000188185, ENSG00000188223, ENSG00000196096, ENSG00000196295, ENSG00000196605, ENSG00000196741, ENSG00000196826, ENSG00000197536, ENSG00000197912, ENSG00000200084, ENSG00000203321, ENSG00000203546, ENSG00000203761, ENSG00000204685, ENSG00000204709, ENSG00000205534,
ENSG00000206120, ENSG00000206145, ENSG00000206417, ENSG00000206828, ENSG00000212127, ENSG00000212978, ENSG00000213160, ENSG00000213228, ENSG00000213904, ENSG00000213999, ENSG00000214369, ENSG00000214439, ENSG00000215154, ENSG00000215447, ENSG00000215878, ENSG00000220804, ENSG00000223473, ENSG00000223478, ENSG00000223635, ENSG00000223653, ENSG00000223734, ENSG00000223745, ENSG00000223768, ENSG00000224040, ENSG00000224086,
ENSG00000224157, ENSG00000224311, ENSG00000224358, ENSG00000224467, ENSG00000224505, ENSG00000224616, ENSG00000224680, ENSG00000224786, ENSG00000224897, ENSG00000225398, ENSG00000225422, ENSG00000225446, ENSG00000225506, ENSG00000225513, ENSG00000225850, ENSG00000225880, ENSG00000226747, ENSG00000226803, ENSG00000226856, ENSG00000226864, ENSG00000226900, ENSG00000227110, ENSG00000227141, ENSG00000227398, ENSG00000227492,
ENSG00000227540, ENSG00000227775, ENSG00000227799, ENSG00000228015, ENSG00000228175, ENSG00000228201, ENSG00000228274, ENSG00000228288, ENSG00000228293, ENSG00000228323, ENSG00000228327, ENSG00000228350, ENSG00000228432, ENSG00000228616, ENSG00000228782, ENSG00000229388, ENSG00000229539, ENSG00000229582, ENSG00000229715, ENSG00000229782, ENSG00000229931, ENSG00000229947, ENSG00000229970, ENSG00000230185, ENSG00000230530,
ENSG00000230555, ENSG00000230641, ENSG00000230658, ENSG00000230955, ENSG00000231304, ENSG00000231441, ENSG00000231770, ENSG00000231909, ENSG00000232202, ENSG00000232352, ENSG00000232480, ENSG00000233058, ENSG00000233203, ENSG00000233225, ENSG00000233246, ENSG00000233509, ENSG00000233547, ENSG00000233639, ENSG00000233825, ENSG00000233937, ENSG00000234062, ENSG00000234233, ENSG00000234509, ENSG00000234688, ENSG00000235084,
ENSG00000235151, ENSG00000235189, ENSG00000235214, ENSG00000235790, ENSG00000235910, ENSG00000236008, ENSG00000236021, ENSG00000236153, ENSG00000236519, ENSG00000236617, ENSG00000236643, ENSG00000236677, ENSG00000237021, ENSG00000237054, ENSG00000237298, ENSG00000237301, ENSG00000237436, ENSG00000237854, ENSG00000237879, ENSG00000237945, ENSG00000238287, ENSG00000238290, ENSG00000239911, ENSG00000239969, ENSG00000240875,
ENSG00000242073, ENSG00000242759, ENSG00000243479, ENSG00000243766, ENSG00000244036, ENSG00000244239, ENSG00000244573, ENSG00000244627, ENSG00000244649, ENSG00000245281, ENSG00000245322, ENSG00000245526, ENSG00000245552, ENSG00000245750, ENSG00000245768, ENSG00000245904, ENSG00000245910, ENSG00000246250, ENSG00000246889, ENSG00000247199, ENSG00000247324, ENSG00000248101, ENSG00000248925, ENSG00000249421, ENSG00000249673,
ENSG00000250159, ENSG00000250222, ENSG00000250622, ENSG00000250644, ENSG00000251131, ENSG00000251209, ENSG00000251298, ENSG00000251445, ENSG00000251604, ENSG00000252211, ENSG00000253549, ENSG00000253552, ENSG00000253603, ENSG00000253618, ENSG00000253695, ENSG00000254483, ENSG00000254553, ENSG00000254692, ENSG00000254732, ENSG00000254791, ENSG00000254860, ENSG00000254929, ENSG00000255104, ENSG00000255121, ENSG00000255136,
ENSG00000255139, ENSG00000255198, ENSG00000255234, ENSG00000255236, ENSG00000255254, ENSG00000255432, ENSG00000255439, ENSG00000255507, ENSG00000255508, ENSG00000255513, ENSG00000255568, ENSG00000255663, ENSG00000255872, ENSG00000256030, ENSG00000256073, ENSG00000256206, ENSG00000256377, ENSG00000256407, ENSG00000256591, ENSG00000256632, ENSG00000256825, ENSG00000256861, ENSG00000256966, ENSG00000257052, ENSG00000257155,
ENSG00000257303, ENSG00000257379, ENSG00000257433, ENSG00000257545, ENSG00000257818, ENSG00000257921, ENSG00000258072, ENSG00000258325, ENSG00000258384, ENSG00000258457, ENSG00000258653, ENSG00000258658, ENSG00000258674, ENSG00000258677, ENSG00000258924, ENSG00000258957, ENSG00000258982, ENSG00000259053, ENSG00000259132, ENSG00000259164, ENSG00000259215, ENSG00000259316, ENSG00000259349, ENSG00000259424, ENSG00000259522,
ENSG00000259687, ENSG00000259753, ENSG00000259788, ENSG00000259827, ENSG00000260000, ENSG00000260018, ENSG00000260101, ENSG00000260219, ENSG00000260249, ENSG00000260282, ENSG00000260342, ENSG00000260352, ENSG00000260404, ENSG00000260430, ENSG00000260475, ENSG00000260498, ENSG00000260526, ENSG00000260565, ENSG00000260608, ENSG00000260778, ENSG00000260806, ENSG00000260927, ENSG00000260992, ENSG00000261029, ENSG00000261071,
ENSG00000261147, ENSG00000261202, ENSG00000261420, ENSG00000261423, ENSG00000261427, ENSG00000261431, ENSG00000261514, ENSG00000261575, ENSG00000261717, ENSG00000261832, ENSG00000262304, ENSG00000262481, ENSG00000262660, ENSG00000262879, ENSG00000263212, ENSG00000263293, ENSG00000263884, ENSG00000264148, ENSG00000264300, ENSG00000264538, ENSG00000264772, ENSG00000264920, ENSG00000265257, ENSG00000265342, ENSG00000266824

Factor: Q9H2H0
